Set: PC(20:0/18:4(6Z,9Z,12Z,15Z))
Species: Homo sapiens
Database: Harmonizome dataset HMDB Metabolites of Enzymes
Link: http://www.hmdb.ca/metabolites/HMDB08273
Set type: metabolite
Association: protein-metabolite associations by manual literature curation
Measurement: association by literature curation

Genes (77):
ABCB4, APOA5, ARFGAP1, ATP10A, ATP10B, ATP10D, ATP11A, ATP11B, ATP11C, ATP8A1, ATP8A2, ATP8B1, ATP8B2, ATP8B3, ATP8B4, ATP9A, BDH1, CEPT1, CHKA, CHPT1, CLC, LCAT, LPCAT1, LPCAT2, LPCAT3,
LRAT, LYPLA1, LYPLA2, MOGAT2, PCTP, PCYT1A, PCYT1B, PEBP1, PEBP4, PEMT, PITPNA, PITPNB, PITPNM1, PITPNM2, PITPNM3, PLA2G10, PLA2G12A, PLA2G12B, PLA2G15, PLA2G1B, PLA2G2A, PLA2G2C, PLA2G2D, PLA2G2E, PLA2G2F,
PLA2G3, PLA2G4A, PLA2G4B, PLA2G4C, PLA2G4D, PLA2G4E, PLA2G4F, PLA2G5, PLA2G6, PLB1, PLCD3, PLD1, PLD2, PLD3, PLD4, PLD6, PLSCR1, PLSCR2, PLSCR3, PLSCR4, PLSCR5, PLTP, PNPLA6, PTDSS1, SCGB1A1,
SGMS1, SGMS2
